Subfertility
Homo sapiens, DisGeNET, all sources

UMLS: C0729353
Class: Disease or Syndrome

Score 0.3 or more (5):
- LEPR (leptin receptor)
- PTGER2 (prostaglandin E receptor 2)
- KL (klotho)
- EHMT2 (euchromatic histone lysine methyltransferase 2)
- TTC19 (tetratricopeptide repeat domain 19)

Score below 0.1, mostly text-mined (86):
- BRD2 (bromodomain containing 2)
- PGRMC2 (progesterone receptor membrane component 2)
- DEFB126 (defensin beta 126)
- AGRP (agouti related neuropeptide)
- AR (androgen receptor)
- CFTR (CF transmembrane conductance regulator)
- FSHR (follicle stimulating hormone receptor)
- OTX2 (orthodenticle homeobox 2)
- ARTN (artemin)
- BMP15 (bone morphogenetic protein 15)
- HELQ (helicase, POLQ like)
- SERPINA3 (serpin family A member 3)
- ABO (ABO, alpha 1-3-N-acetylgalactosaminyltransferase and alpha 1-3-galactosyltransferase)
- ACTG1 (actin gamma 1)
- ACTG2 (actin gamma 2, smooth muscle)
- ADM (adrenomedullin)
- AMH (anti-Mullerian hormone)
- BAAT (bile acid-CoA:amino acid N-acyltransferase)
- BMP7 (bone morphogenetic protein 7)
- BRDT (bromodomain testis associated)
- KLF9 (KLF transcription factor 9)
- CD14 (CD14 molecule)
- CD44 (CD44 molecule (IN blood group))
- CYP19A1 (cytochrome P450 family 19 subfamily A member 1)
- DPP4 (dipeptidyl peptidase 4)
- SLC26A3 (solute carrier family 26 member 3)
- FOXO1 (forkhead box O1)
- GCG (glucagon)
- GDF9 (growth differentiation factor 9)
- GLP1R (glucagon like peptide 1 receptor)
- HLA-A (major histocompatibility complex, class I, A)
- HLA-G (major histocompatibility complex, class I, G)
- HSD17B1 (hydroxysteroid 17-beta dehydrogenase 1)
- RBPJ (recombination signal binding protein for immunoglobulin kappa J region)
- IL1A (interleukin 1 alpha)
- IL1B (interleukin 1 beta)
- IL1RN (interleukin 1 receptor antagonist)
- KISS1 (KiSS-1 metastasis suppressor)
- LEP (leptin)
- LHCGR (luteinizing hormone/choriogonadotropin receptor)
- MDM2 (MDM2 proto-oncogene)
- MMP9 (matrix metallopeptidase 9)
- MPL (MPL proto-oncogene, thrombopoietin receptor)
- MSX2 (msh homeobox 2)
- MTHFR (methylenetetrahydrofolate reductase)
- PCNT (pericentrin)
- PLAG1 (PLAG1 zinc finger)
- POLG (DNA polymerase gamma, catalytic subunit)
- RARRES2 (retinoic acid receptor responder 2)
- SIX3 (SIX homeobox 3)
- SULT2A1 (sulfotransferase family 2A member 1)
- TACR3 (tachykinin receptor 3)
- TLR4 (toll like receptor 4)
- WNT3 (Wnt family member 3)
- ZAP70 (zeta chain of T cell receptor associated protein kinase 70)
- ZNF214 (zinc finger protein 214)
- ZNF215 (zinc finger protein 215)
- KDM5D (lysine demethylase 5D)
- ADAM6 (ADAM metallopeptidase domain 6 (pseudogene))
- FHL5 (four and a half LIM domains 5)
- PUM1 (pumilio RNA binding family member 1)
- APC2 (APC regulator of Wnt signaling pathway 2)
- YAP1 (Yes1 associated transcriptional regulator)
- PGRMC1 (progesterone receptor membrane component 1)
- ACOT7 (acyl-CoA thioesterase 7)
- FGF21 (fibroblast growth factor 21)
- SYCP3 (synaptonemal complex protein 3)
- CHTF18 (chromosome transmission fidelity factor 18)
- EHMT1 (euchromatic histone lysine methyltransferase 1)
- ACRBP (acrosin binding protein)
- C1QTNF3 (C1q and TNF related 3)
- TPPP2 (tubulin polymerization promoting protein family member 2)
- TEKT4 (tektin 4)
- ENKUR (enkurin, TRPC channel interacting protein)
- CFAP65 (cilia and flagella associated protein 65)
- ACTBL2 (actin beta like 2)
- CLPSL2 (colipase like 2)
- MIR155 (microRNA 155)
- MIR200C (microRNA 200c)
- MIR23A (microRNA 23a)
- MIR17HG (miR-17-92a-1 cluster host gene)
- POTEKP (POTE ankyrin domain family member K, pseudogene)
- MIR483 (microRNA 483)
- MIR486-1 (microRNA 486-1)
- POTEM (POTE ankyrin domain family member M)
- ZGLP1 (zinc finger GATA like protein 1)
